spermatogenic failure 3
Caenorhabditis elegans, Alliance of Genome Resources disease annotations

A spermatogenic failure that is characterized by autosomal dominant inheritance of nonobstructive asthenozoospermia that has material basis in heterozygous mutation in the SLC26A8 gene on chromosome 6p21.

Identifier: DOID:0070168
Synonyms: non-obstructive azoospermia; nonobstructive azoospermia; SPGF3
Parent terms: is a autosomal dominant disease; is a spermatogenic failure; is a azoospermia
Evidence codes: IEA electronic annotation

Associated genes (8):
- sulp-8 (STAS domain-containing protein): implicated via orthology, IEA based on SLC26A8 (Hsa)
- rsp-1 (putative splicing factor, arginine/serine-rich 1): implicated via orthology, IEA based on SRSF6 (Hsa)
- sulp-3 (Sulfate permease family protein 3): implicated via orthology, IEA based on SLC26A8 (Hsa)
- sulp-4 (STAS domain-containing protein): implicated via orthology, IEA based on SLC26A8 (Hsa)
- sulp-5 (STAS domain-containing protein): implicated via orthology, IEA based on SLC26A8 (Hsa)
- rsp-2 (putative splicing factor, arginine/serine-rich 2): implicated via orthology, IEA based on SRSF6 (Hsa)
- sulp-7 (SLC26A/SulP transporter domain-containing protein;STAS domain-containing protein): implicated via orthology, IEA based on SLC26A8 (Hsa)
- sulp-2 (STAS domain-containing protein): implicated via orthology, IEA based on SLC26A8 (Hsa)
